GO term: medium-chain fatty acid catabolic process
Species: Drosophila melanogaster
Database: Gene Ontology annotations
Description: The chemical reactions and pathways resulting in the breakdown of a medium-chain fatty acid. A medium-chain fatty acid has an aliphatic tail containing 6 to 12 carbons.
Identifier: GO:0051793
Synonyms: medium chain fatty acid catabolic process; medium chain fatty acid catabolism; medium-chain fatty acid breakdown; medium-chain fatty acid catabolism; medium-chain fatty acid degradation
Parent terms: is a fatty acid catabolic process; is a medium-chain fatty acid metabolic process
Aspect: biological process
Evidence codes: IBA biological aspect of ancestor

Genes annotated directly: involved in, IBA (4):
- Egm (Enigma)
- Hydr1 (alpha/beta hydrolase 1)
- Hydr2 (alpha/beta hydrolase2)
- Mcad (Medium-chain acyl-CoA dehydrogenase)
